Organism: Macaca mulatta
Source: Gene Ontology annotations
Aspect: biological process
Evidence codes: IEA electronic annotation; ISS sequence or structural similarity

Genes annotated directly (1):
- TFAP2B (transcription factor AP-2 beta): involved in, IEA; ISS

Genes annotated directly: involved in, IEA (6):
FOXH1 HES1 JAG1 PDGFRB TBX2 TGFBR2

Further genes annotated to more specific terms (11):
ACVRL1, BMPR1A, DLL4, EFEMP2, ENG, HEY2, MYLK, PROX1, RBPJ, SOX4, TGFB2

GO term: aorta morphogenesis
The process in which the anatomical structures of an aorta are generated and organized. An aorta is an artery that carries blood from the heart to other parts of the body.
Identifier: GO:0035909
Parent terms: is a artery morphogenesis; part of aorta development
Child terms with annotated genes: ascending aorta morphogenesis (4); dorsal aorta morphogenesis (6); aorta smooth muscle tissue morphogenesis (3)
